Organism: Homo sapiens
Source: Enrichr library Rummagene kinases
Set type: gene sets mined from supplementary tables of open-access papers
Resource: https://rummagene.com/

Genes (72):
- ACAT1 (acetyl-CoA acetyltransferase 1)
- ACSL3 (acyl-CoA synthetase long chain family member 3)
- ADGRB3 (adhesion G protein-coupled receptor B3)
- AGK (acylglycerol kinase)
- ALCAM (activated leukocyte cell adhesion molecule)
- C1QBP (complement C1q binding protein)
- CLPB (ClpB family mitochondrial disaggregase)
- CNGB1 (cyclic nucleotide gated channel subunit beta 1)
- COA4 (cytochrome c oxidase assembly factor 4 homolog)
- COA7 (cytochrome c oxidase assembly factor 7)
- COX17 (cytochrome c oxidase copper chaperone COX17)
- COX6C (cytochrome c oxidase subunit 6C)
- CPNE8 (copine 8)
- DDX3Y (DEAD-box helicase 3 Y-linked)
- DHX29 (DExH-box helicase 29)
- DHX30 (DExH-box helicase 30)
- ECH1 (enoyl-CoA hydratase 1)
- EIF3I (eukaryotic translation initiation factor 3 subunit I)
- EIF3L (eukaryotic translation initiation factor 3 subunit L)
- ETAA1 (ETAA1 activator of ATR kinase)
- ETFA (electron transfer flavoprotein subunit alpha)
- ETFB (electron transfer flavoprotein subunit beta)
- FKBP5 (FKBP prolyl isomerase 5)
- FN1 (fibronectin 1)
- GOPC (golgi associated PDZ and coiled-coil motif containing)
- HAX1 (HCLS1 associated protein X-1)
- HSPB1 (heat shock protein family B (small) member 1)
- IMMT (inner membrane mitochondrial protein)
- ITPRID2 (ITPR interacting domain containing 2)
- MEAF6 (MYST/Esa1 associated factor 6)
- MT-CO2 (mitochondrially encoded cytochrome c oxidase II)
- MTCH2 (mitochondrial carrier 2)
- MYL6 (myosin light chain 6)
- NME1-NME2 (NME1-NME2 readthrough)
- NME2 (NME/NM23 nucleoside diphosphate kinase 2)
- NME2P1 (NME2 pseudogene 1)
- OPA1 (OPA1 mitochondrial dynamin like GTPase)
- PABPC5 (poly(A) binding protein cytoplasmic 5)
- PARP1 (poly(ADP-ribose) polymerase 1)
- PBK (PDZ binding kinase)
- PGAM5 (PGAM family member 5, mitochondrial serine/threonine protein phosphatase)
- PGK1 (phosphoglycerate kinase 1)
- PLA2R1 (phospholipase A2 receptor 1)
- POFUT4 (protein O-fucosyltransferase 4)
- PRDX3 (peroxiredoxin 3)
- RAB10 (RAB10, member RAS oncogene family)
- RALY (RALY heterogeneous nuclear ribonucleoprotein)
- RBBP4 (RB binding protein 4, chromatin remodeling factor)
- RBMX (RNA binding motif protein X-linked)
- RPN1 (ribophorin I)
- SAFB (scaffold attachment factor B)
- SCO1 (synthesis of cytochrome C oxidase 1)
- SCO2 (synthesis of cytochrome C oxidase 2)
- SDHA (succinate dehydrogenase complex flavoprotein subunit A)
- SRSF5 (serine and arginine rich splicing factor 5)
- SUN2 (Sad1 and UNC84 domain containing 2)
- TIMM21 (translocase of inner mitochondrial membrane 21)
- TIMM23 (translocase of inner mitochondrial membrane 23)
- TIMM23B (translocase of inner mitochondrial membrane 23 homolog B)
- TIMM44 (translocase of inner mitochondrial membrane 44)
- TIMM50 (translocase of inner mitochondrial membrane 50)
- TKT (transketolase)
- TLR7 (toll like receptor 7)
- TOMM20 (translocase of outer mitochondrial membrane 20)
- TOMM22 (translocase of outer mitochondrial membrane 22)
- TOMM40 (translocase of outer mitochondrial membrane 40)
- TRA2A (transformer 2 alpha homolog)
- TRA2B (transformer 2 beta homolog)
- TRIM28 (tripartite motif containing 28)
- TUFM (Tu translation elongation factor, mitochondrial)
- VDAC2 (voltage dependent anion channel 2)
- XRCC5 (X-ray repair cross complementing 5)

Gene list: PMC6514849-41388 2018 501 MOESM8 ESM.docx-0-Table S3 PBK RIME Data Showing Specific Interaction Partners Of PBK In C4-2 Cells PBK RIME Interactions IgG Filtered 2 PBK
Study: PMC6514849
